Factor: ESR1 (estrogen receptor 1) (part 18 of 19)
Species: Homo sapiens
Database: GTRD 20.06
Method: at least one ChIP-seq meta-cluster of the factor in the promoter, -1000 to +100 bp from the transcription start site

Bound genes, continued:
ENSG00000261496 SERPINB8P1 AL080276.2 ENSG00000259342 TG GATD1-DT ENSG00000244480 ENSG00000283130 MIR202HG ENSG00000274455 ZNF649-AS1 ENSG00000225082 ENSG00000249266 AC093281.2 MED15 LRP3 UROS AC005730.3 ENSG00000243300 RNU6-760P EEF2KMT MOB4 HSP90B2P ENSG00000236240 NKILA
GRIK4 IGHV3-72 ENSG00000277112 LOC102723604 SH3BP1 PROX1-AS1 CFAP263 ENSG00000256407 RNF20 LOC392266 SPART-AS1 PHIP CRIPT PBX1-AS1 ENSG00000261084 LOC102723544 SYT11 AL354824.1 NR3C1P1 TCEAL5 KBTBD4 RNU6-300P NUP50P4 HTD2 PARD6A
ENSG00000283149 ENSG00000232111 AC025277.1 ZXDB ENSG00000253897 AL078581.4 LINC01926 APOF FOXO1B RNF224 ELOVL3 ARHGEF38-IT1 AL109811.4 OR2G1P ENSG00000258033 PARP1 HBD AC007159.1 AC104791.1 AL355482.2 RNA5SP301 CRACDL DENND2D ENSG00000281472 RN7SKP98
WASHC2A DPM2 ENSG00000223006 AC009237.15 ENSG00000215802 ENSG00000249741 PXK AC079600.3 DBH-AS1 ACMSD AFTPH ST18-AS3 GHRLOS AP002993.1 UMLILO ANP32BP1 OPA1 ENSG00000241556 LOC285804 ENSG00000232493 KRT18P1 ENSG00000237212 RPS15AP14 ENSG00000145075 DRP2
ENSG00000235937 CASTOR1 ENSG00000237194 RELL2 MIR3944 PTPN23 ENSG00000252438 CSH1 IFNW1 TJP3 AC109439.2 AC006206.1 LOC124900558 RPL12P24 AC007014.1 APLF SPATA31G1 ENSG00000227078 LOC105374593 AL133255.1 PTGFR MIA AL132855.1 GALNT10 AL031710.2
PKNOX2 AKR7L GNA14 NMRAL1 SH3GL2 WWP1 MTCO1P12 ENSG00000233821 ARHGEF12 IMPG2 CABP1 LOC100420872 CCDC92B ENSG00000235964 RPS13 PTP4A2 LINC02393 TRMT10B FAM240A KRT8P46 AC008115.1 LINC02931 EHF RNU7-171P RN7SKP16
GDPD1 ZNF362 CYP4F11 MTND2P41 LOC646870 HIGD2B ENSG00000271187 ENSG00000234535 CYP51A1-AS1 TRIM56 ENSG00000213540 CATIP CBR1 PTPN13 RN7SL594P SCO1 MIR4776-1 SIRT2 TMED2 AL157871.6 IGHV3-29 CHRM4 LINC01229 TP53INP1 RN7SL361P
RYR2 ENSG00000217624 ENSG00000279523 LOC124902595 CLCN3P1 AC091965.1 MIR934 AC009118.3 RNF170 AC104129.1 ENSG00000242828 PNO1 CIMAP1B RN7SKP123 LPIN3 IGKV1-22 ENSG00000177197 ENSG00000234426 RNU6-1315P PKN3 IGHV3-11 SOWAHB LOC284798 PRPF40B LOC124904553
AC116447.1 KLRG2 ENSG00000256843 MTIF3 VPS37C CIMAP2 ERCC8 BRD9P2 SOX2-OT HERC2 SEPTIN12 CCNA1 AL109954.2 RFPL1 FBXL20 AC078842.1 UMODL1 ENSG00000239527 LRRC15 ENSG00000249649 RNA5SP18 ZIC4 MIR324 ENSG00000204791 NAP1L4
SMIM29-AS1 ENSG00000279588 RCN3 LOC124904546 ENSG00000180803 MIR129-1 MACIR OR2A14 ENSG00000237349 USP36 ENSG00000277357 ENSG00000279604 ENSG00000280348 MICALL2 ENSG00000256125 SALL1 ENSG00000280373 TRAPPC4 ENSG00000255110 ADH1B CHN1 ENSG00000227779 IDH3B RPS29P22 ENSG00000242552
AC020765.2 MCRIP1 LOC110467521 GPHN ENSG00000272931 AC092675.1 MCM6 ENSG00000280041 BMP1 ENSG00000277653 NKAPP1 ENSG00000280852 ENSG00000265415 ENSG00000232951 NARS1 PAFAH1B2P2 ENSG00000228477 MIR4316 ENSG00000183308 GBGT1 ENSG00000250247 ENSG00000260212 SYT16 CTDP1-DT ENSG00000251345
CROCC LINC01450 KIF21B FLJ38576 RNU6-101P AC022898.2 CD3E RNU6-486P ENSG00000228550 OR6C5P RNU1-75P MIR4305 RNU6-853P AL157392.5 ENSG00000229612 HERC6 ITGA10 ENSG00000213236 OAS1 GPR37 NUP107 SLC7A6OS ENSG00000268266 XRCC6P4 C14orf93
CSPG4 AC018552.2 YPEL2 AL390860.1 AC005154.3 TREML2 APRT AC135048.2 ENSG00000211673 AC004233.2 OSGEP RALGAPB ENSG00000231980 C1RL ENSG00000236606 LOC100421343 RN7SL853P ENSG00000277602 RPS3AP18 COX5A BTBD2 PAN2 MIR483 CA4 IGLV3-32
SNORD115-2 BCL2L15 ENSG00000253852 CBLL2 RN7SL216P ENSG00000196826 AC006063.1 RPS2P37 ME2 SLC39A8 FAM87B ENSG00000225194 RPL37P9 RNA5SP256 RNU1-123P VRK1 RPL5P20 ENSG00000228510 ENSG00000276064 ENSG00000278988 ACTL7A ENSG00000275011 RPS26P59 PIK3IP1 MTCYBP21
ELAVL4 AL662797.1 AC009779.5 SRPK2P1 GBX2-AS1 SLC60A2-DT TBC1D22A RNU6-885P LOC100421173 MRGPRX1 PLIN1 ENSG00000199420 ENSG00000251495 ENSG00000244657 AC011498.1 LINC02620 CD96 MTND6P24 ENSG00000270570 AC012485.2 LOC100420336 FBXW12 KIF9 FAM133A TMEM216
LCE6A APOA1 LOXL2 MTFP1 ENSG00000279878 ENSG00000237140 ARMH3 RPL10A RNU1-64P AC009271.1 ATP5ME ZNF511 RRM1 ENSG00000237039 NFKBID RPL23AP69 MIR374B RPS15AP7 HSPA7 EPB41L5 ZFP41 MDK STEAP1 RPL12P8 IPMK
MINDY2 AC092265.1 SYT15B ONECUT3 OR10A5 RN7SL456P ENSG00000254569 HOOK1 ENSG00000267047 EDF1 AL008638.6 SZT2-AS1 AL021707.5 PIGH POMGNT1 STAM-DT ENSG00000279491 ENSG00000260186 NDUFAF2 TFPI2 ENSG00000280260 ENSG00000245330 RNU6-152P MIR3133 ENSG00000283299
ENSG00000214347 ACSL4 RPS29P24 INTS10 ENSG00000235045 ENSG00000231243 AC096564.2 PRR5-ARHGAP8 IQCJ-SCHIP1 YRDCP3 HUS1B TUBA8 DCK RNU7-71P ATPAF2 LINC01589 HSPA8P13 GPAA1 CAPS2 AWAT2 LOC100419774 ENSG00000260778 DDX52 RPS15P4 PLEKHA4
LINC01964 MIR6508 ZNF692-DT FBXO44 PCDHA8 NUP188 AL844908.1 RN7SL684P OAS2 ENSG00000233643 DEFA6 EPB42 PKD2L2 SEC22C AC011726.2 MIR6080 RNU6-945P MIR141 ENSG00000214812 PHKB NDUFS5P1 AL589739.1 VAV3-AS1 POM121L3P ENSG00000250321
AC005096.1 LINC01613 EDDM3A LCMT1-AS2 ENSG00000217085 SIGLEC15 RNU6-1068P ENSG00000272195 ATMINP1 TDRD6-AS1 MIR518B MIR200C ENSG00000220745 ENSG00000256351 SEC22A RN7SKP8 FKBP7 ENSG00000232599 MUC4 ENSG00000229167 FGD6 ENSG00000260223 VSIG10L AC015819.1 IKBKE
USP32 AL110292.1 RPL21P56 ENSG00000252870 ENSG00000251477 CNOT9 RPL36AP37 NBAS RPS10P27 DMGDH BFSP1 ENSG00000267324 ENSG00000227371 XPO4 RPL13P14 AC005972.3 ENSG00000253216 ENSG00000238001 ENSG00000242756 AC022778.1 KIAA1191P2 DNAH9 ENSG00000227307 ENSG00000233433 AC008415.1
RTCB RNU6-720P ENSG00000256030 ENSG00000278684 ENSG00000263300 ENSG00000267227 MIR3121 ENSG00000217527 SULT1C5P HECA AL161752.1 IGLVI-42 ENSG00000253669 AC246787.2 ENSG00000242041 YDJC UNC5A AC243571.2 ENSG00000267881 ENSG00000266549 FURIN AC011840.3 TOMM22P4 CLEC4A OR7E19P
TACR1-AS1 MMRN1 RPS2P24 GLRX5P3 ENSG00000259180 ENSG00000279502 TRIM60P14 ENSG00000229716 ENSG00000280310 ENSG00000227487 REEP2 LOC105375972 AC007938.2 AL583722.2 IGLC7 KAT6B GOLT1A NUP88 ASCL4 MIR122HG RPL23AP12 AVL9 MALL PROB1 MTND4P13
NOP56 PSCA AL450469.1 ENSG00000240535 AC008655.1 ENSG00000225906 AL121904.1 AL157414.2 ACSM2B PIGO-AS1 ENSG00000227245 HHEX ENSG00000223896 DPH6 LOC105375635 ENSG00000233442 UXT HHIPL1 ENSG00000283619 IGKV6D-41 AL132719.1 AC105219.3 NQO1-AS1 AC008652.1 FLRT3
DNAAF2 COL12A1 WDR13 RNU6-89P SHISA8 LCE1C RN7SL311P OCA2 ENSG00000279135 CD59 MS4A19P TRAJ52 DUS3L RN7SKP195 TRPM7 MIR98 AL603839.2 HYKK ANP32D SUGT1P4-STRA6LP DSP-AS1 FAM135B COPS8 RCC1 LOC124905716
BICDL2 RIDAP2 TGFA-IT1 CT70 CORO7-PAM16 RPL31P19 ENSG00000259609 ENSG00000266208 ENSG00000279198 STAM2 AC009955.2 AL591742.2 ENSG00000258358 MROH8 MRO ENSG00000261416 ENSG00000255763 AC073409.1 BTG2 ENSG00000266989 LILRB3 PNMA1 TRIP13 ENSG00000228098 ENSG00000229273
AL359081.1 AC004054.1 AC104237.2 RNU4ATAC4P FAM117A ENSG00000224864 OR4B2P PPIAP49 AC024592.1 PSMG3P2 ENSG00000249002 NAV2-AS3 RN7SL711P NEMP2 ENSG00000236822 ENSG00000279048 AC090241.3 MGAT4D C15orf61 SNORD114-11 TBC1D3B PDCD6IP-DT TRIM51JP IGHV3-25 RN7SL850P
AL355075.4 ENSG00000283221 ENSG00000270874 GIMAP5 ENSG00000231264 ENSG00000258828 CLCN2 ENSG00000224335 ENSG00000279609 HS3ST3A1 CUL4B RAB9BP1 ENSG00000257818 CASC8 LOC124900529 ACADL GBP1 ENSG00000258691 LINC03234 CERCAM ENSG00000215900 AC079942.1 BIN3 ENSG00000227133 ATP5PDP1
SLC9B1P2 HDAC11 ENSG00000231665 HMGCL ZNF621 AGBL2 AP000997.2 ENSG00000280177 ENSG00000205464 LARP6 MIR642A MIR4514 MIR4317 ENSG00000271284 ENSG00000279518 RAD51B AC016735.1 LINC01614 MED22 DHRS11 ENSG00000249203 AC068413.1 CCRL2 RN7SL663P ENSG00000231113
ENSG00000267340 LOC124903420 ENSG00000277752 ADORA2A-AS1 CD177 IGHVII-62-1 AC005696.2 RPSAP52 ENSG00000232528 BRD3 ENSG00000261077 RNU6-130P FCRL3 GNA11 ENSG00000205360 AC097359.3 ZDHHC6 TBX18 LINC00373 FAM86LP KMT2D SMC6 HSPA12A-AS1 LINC00305 MTHFD2P2
HMSD NAPA AL592424.1 ENSG00000271671 AC092868.2 GLIDR CBLL1-AS1 ENSG00000243027 SEC14L4 TRBJ1-6 IGLJ5 GAPDHP54 SNRPCP16 LINC01310 ENSG00000206976 LOC105373314 ZNF217 MIR548I4 ENSG00000254883 BNIP3P22 KRTAP21-3 ENSG00000259635 AQP11 KNSTRN MARCHF7
LRRC34P2 UQCC3 HMGA1 ATP13A4 ENSG00000250563 LOC105377134 ENSG00000280223 AL590302.2 LOC105374428 AC097491.1 AC012574.1 C15orf32 ENSG00000203647 ENSG00000249257 ENSG00000228036 ENSG00000277358 OTOS AC117394.2 ENSG00000264216 AL603910.1 AKAIN1 ENSG00000213352 COX10-DT MRPS9 ENSG00000229143
MAL RNU6-185P UBXN2B SLC30A9 ADAM24P RNU5F-4P SPOCK2 UBE2Q2P13 PRKCB LOC105372253 FANK1-AS1 MTND3P12 AL137246.2 AC026316.2 ENSG00000253639 SNORD89 HEBP1 TMEM82 LAX1 SRPK2 ENSG00000249967 RNU6-518P MRPS5 NHLRC1 ENSG00000232874
ENSG00000227986 ENSG00000260290 ZFTA KLKB1 DNAJC25 AC004231.3 LINC00933 STMN4 FAM88B ENSG00000241913 ENSG00000214900 AC073517.1 SGO1P1 MIR4749 MIR4269 AC010139.1 ENSG00000253422 DGCR2 DRAM2 ALG5 ENSG00000241257 CLDN24 ASB11 PDK1 MIR5704
ELOVL2 LOC101929270 HNRNPA3P15 PIAS1 DEGS1 DPPA4 AC019131.1 MIR1910 AL139142.1 AC020891.2 TRBJ2-3 LCN10 NAA50P2 SIL1 AL390037.1 AL162574.1 ATP2B2-IT1 TAOK2 ENSG00000230614 AL358115.1 LINC00602 AL031275.1 CELF4 AC073115.1 ENSG00000279725
AC010776.2 TMEM183AP5 PER1 SLC24A1 ENSG00000234629 RNU6ATAC29P TRAJ37 ENSG00000242520 RNU6-376P AD000671.3 HMGA2-AS1 HORMAD2-AS1 RBM24 HCAR1 LOC124900372 ENSG00000232515 FYB1 LOC100131441 CYP4B1 TOMM22 ARHGEF16 UBE2Z SBF2-AS1 IQCJ AP000942.2
ENSG00000281420 GID8 RNA5SP44 TMEM117 SLC25A10 MIR5587 LINC00397 MYH6 MCM5 AC091965.4 BCL2L14 AKR1C4 PRR7 AL132765.2 SNORD115-36 ENSG00000250027 RN7SL415P OR7E47P ENSG00000275201 MCHR2 MAB21L4 ENSG00000241640 RNU4-82P METTL21C RNU6-1032P
AP001999.1 IL36G LOC105375483 SESN1 SLC31A2 RPSAP1 POMC AL035415.1 MIR6786 ENSG00000223982 AC007938.1 ENSG00000227634 RNU6-979P FOXJ3 AC010401.2 AC107021.2 ENSG00000234819 LINC02534 ENSG00000233677 SNORD38A AC091271.1 Z99572.1 AC079352.1 LINC00861 CLIC6
ENSG00000272068 LOC107984588 AL049775.2 RPS2P30 PIP DNAH8 ENSG00000244541 ENSG00000281566 RPL21P49 AC100823.1 ENSG00000241846 PXN ENSG00000279126 GRN AC018695.2 RNU6-803P SLC16A12 SLC20A1 LINC02093 ENSG00000279677 TCP11L2 PAXIP1-DT ANKRD36BP2 IRF2BP1 MIR339
IDNK RYR1 EXD2 AC092068.3 RPL27P5 ENSG00000280362 STRN ANKMY2 PTGES3P4 ZBTB2 SIGLEC5 AC046143.2 VCF1 ENSG00000275613 MEIOSIN MEIOB ENSG00000264881 CFAP119 HOXB8 ENSG00000261072 NELL1-AS1 PTH HNRNPC P4HTM LOC107984851
SLC17A1 MARCHF6-DT RPL21P80 RNU6-976P AC010547.2 RNU2-9P RFNG BBOX1-AS1 ENSG00000242136 LRRK2 ZNF333 SNORD65C ENSG00000237008 LGALS3BP FOCAD SPHAR BIVM-ERCC5 DUSP6 AC073912.2 CDIPTOSP SLC31A1 CP ENSG00000258535 ENSG00000246560 ENSG00000274832
RERG-AS1 LOC124902567 KANSL2 MAB21L2 ENSG00000261612 ENSG00000267717 TMEM161B RNVU1-22 PLA2G4E OR7E10P ENSG00000275017 AC027644.3 CCNH RPA2 ENSG00000130703 DISP1 AC018442.2 ENSG00000259867 ENSG00000280135 CUBNP1 ENSG00000266794 LINC01665 AC245088.2 ENSG00000228700 ENSG00000254328
GUSBP5 ENSG00000251317 KCNK12 TBCD ENSG00000220030 RN7SL644P RN7SL553P ZNF22-AS1 C1orf141 LOC124905166 GS1-600G8.3 RN7SL622P ENSG00000235738 PBK ENSG00000279275 LINC01524 LOC107986453 RAB7B ENSG00000204860 ENSG00000232654 FGF13 TTC6 NBPF12 PAGE2B ENSG00000280063
GSTM3P1 AC002347.1 LINC02071 LINC01787 ENSG00000259208 VPS53 SACK1C RNA5SP73 HECTD3 AL359915.1 LETR1 RIF1 ENSG00000259522 AC108463.2 ENSG00000255541 ENSG00000237004 ABCC13 AC073288.2 AC107214.2 ENSG00000259031 ENSG00000280040 TUBB3 TVP23C RPL30P9 MT-RNR2
ENSG00000280152 MIR6079 ENSG00000227616 MIR4294 LINC00477 AC009063.3 PSPHP1 PMS2CL AADACL2 GLG1 NQO1-DT CLDN10-AS1 ENSG00000213344 LOC101928295 LOC124903437 ENSG00000279704 LINC02688 DNAH1 PRKAG3 AL008726.1 ENSG00000240766 ZBTB7A LOC105372738 LINC01252 AL160408.2
ENSG00000280171 RPL5P24 RNU2-37P AL136181.1 PAQR6 MIR6504 ARHGAP27 RPS14P6 HLA-L RNU6-1245P FNDC3A RCAN3 BAIAP2L2 NPAS2 ENSG00000241473 C16orf86 MIR640 ENSG00000248480 RGS6 ENSG00000245281 LOC105375070 AC104984.5 LOC105372165 ENSG00000260255 COL3A1
RN7SL262P PLXDC2 RPS3AP37 AL162741.1 TRAJ19 KRT18P24 ENSG00000283228 VTI1A KRTAP19-4 ART5 HSD17B14 ENSG00000272154 ASPDH EXT2 LYZL4 AC002558.3 ENSG00000261760 ENSG00000261369 INAFM2 MAPKAPK3 LOC107985020 LARS2 SYTL4 ZC3H4 CCNDBP1
ENSG00000257912 ENSG00000267370 ENSG00000242703 AL355482.1 AC011483.1 MAN2C1 SMPD4BP LOC110467522 ENSG00000234159 ENSG00000253528 RPL23AP21 BTAF1 TNFRSF10B-AS1 LINC02199 TYW2 REG3A AC106028.5 LIMD1 DMBT1 PDE4C CATIP-AS2 STARD5 EXO1 FGFR3P2 LRGUK
ENSG00000236797 ZNF861P ENSG00000253133 ACACB ENSG00000259405 ENSG00000267422 RNA5SP200 GPR152 RNU4-73P MIR3974 TMIGD3 SEM1 AL161793.1 LSR PANK1-AS1 MRPL14 SRD5A2P1 GOLGA7B-DT NUDT6 MIR374A ACTB RPL36AP23 CIAPIN1 RNA5SP22 RN7SL713P
WDR89 ENSG00000278406 RPLP1P10 ENSG00000213704 PAGR1 TGFBI AC233976.1 ENSG00000232644 RPL34P23 MRPS7 GLO1 ILF2 ENSG00000253821 RCN1 ENSG00000247317 BBS7 HTR1E ENSG00000228236 ENSG00000240216 ANKHD1 ENSG00000220506 ENSG00000247199 IL1R1-AS1 AL159169.2 SLC29A4
AL031670.1 SCGB1D5P ENSG00000279977 TMEM43 LRAT SERPINA7 ENSG00000251162 AC013733.1 ENSG00000273270 LOC107983981 ENSG00000258605 OR6C69P FUT2 RPL23AP37 NHS-AS1 TANK MTND1P26 AC007923.4 ENSG00000277479 SEMA4F SLCO4A1 ENSG00000280088 ENSG00000257048 AC005871.1 ENSG00000267228
RPL3P2 ENSG00000248921 RN7SKP92 AC010336.6 ENSG00000250130 CORIN-AS1 PCK1 AC022558.2 PALM2AKAP2 PIGX LOC124900226 ENSG00000249844 AL355803.1 ASAP2 ENSG00000203546 RPUSD3 RN7SKP288 ZNF274 ENSG00000200385 ENSG00000226441 AC020663.3 MECOM-AS1 ALOXE3 SLC38A5 ENSG00000224679
BCL7B CORO1C HABP4 MIA2 ENSG00000232848 SBK1 LINC02118 AC007881.3 PWAR5 ZNF37A ENSG00000253198 KCNA7 ENSG00000226808 ENSG00000271938 ENSG00000254987 RPS10 NIFKP7 HHIP ATP8A1 HOXC-AS2 OR5A2 AC006369.2 FBXL6 ENSG00000266373 ENSG00000241353
RNU6-1106P TNFAIP6 RNU6-398P RPL21P25 NRP2 AUTS2 IGLJ7 RN7SKP252 ZNF81 AC090948.3 ENSG00000229281 KNOP1 ENSG00000213077 ENSG00000243828 P2RY10 LINC02840 EIF1AX-AS1 MAGEC2 MIR28 RNF4 TEKT4 H4C7 TARS3 SUZ12 LOC105370409
ANP32AP1 MIR3690 HLA-DQA2 ENSG00000260170 RPL36P15 AC104564.4 BSND YBX1P9 RNU6-210P TMC7 TIGD1 ENSG00000214743 ST6GALNAC6-1 CCDC63 SLC25A39 PCDHGA11 ENSG00000279749 RNA5SP207 SYT6 USP39 ENSG00000270494 AC009097.1 ENSG00000250698 RNU7-161P ENSG00000260837
ENSG00000281501 BAZ2A CRYBB2P1 SLFNL1-AS1 AC005785.1 EXOSC1 ENSG00000281162 MZT2B SLC25A35 SCFD1 DUX4L37 AL157904.1 CD2AP AC092634.4 AC008083.3 RNA5SP349 AP003049.2 TUBB SLC5A9 RNF146 LOC124904767 GLT8D1 USP50 LOC100286997 MIR130AHG
AC005410.2 AC091057.4 PAQR4 AC245884.9 SLC25A28 ST6GALNAC2P1 VN1R32P ENSG00000279913 LOC124907998 ENSG00000237138 ENSG00000234636 ABRACL LINC02955 ENSG00000270204 DUSP11 AC105393.2 LINC02242 ENSG00000254450 ENSG00000250913 AP006621.4 ENSG00000254080 ATP6V1G1P4 AL031717.1 OR5J7P THAP7-AS1
TVP23C-CDRT4 VSTM2L RN7SKP148 ENSG00000270812 OR5M6P RNU6-503P MIR6876 MIR6846 TIPARP CLDN20 C10orf120 IGLV3-21 RPL26P9 LOC729998 ENSG00000234835 ENSG00000228917 ENSG00000256963 OR6V1 B4GALNT3 VCF2 AC044849.1 RN7SKP152 SLC61A1 ENSG00000235683 AL136982.3
LRP10 ENSG00000272086 ENSG00000248977 TSN CCDC80 ZNF528-AS1 HSP90AB2P PCOLCE2 DSCR4 TOPBP1 AC010336.1 KCNJ5 ENSG00000231210 AC022467.1 ENSG00000237584 SOD1 OLA1 RN7SL477P MIR7161 ENSG00000223621 ROBO4 RAB21 AC012413.1 HNF1A ENSG00000259155
EMP3 RPL31P14 OTUB1 AC003685.1 IGFBP5 CHD1 ZNF680 ENSG00000229282 AL109659.1 ZNF320 ENSG00000230658 RNA5SP405 ENSG00000267517 LOC105369147 LINC01753 ALPK1 AC091043.1 ENSG00000200243 AL133297.1 INTS6-AS1 MIR5585 USP6NL AC006435.1 POLQ RNU6-439P
GDI2 AC093627.1 ENSG00000231334 NT5C1B RNU6-155P GRAMD1B SORBS3 ENSG00000227417 RNA5SP199 ENSG00000233836 LEPROTL1 ENSG00000213697 GZMB POLA1 RN7SKP161 AC068135.2 C5orf46 DLGAP1-AS4 ENSG00000230931 ENSG00000177173 SMUG1 ENSG00000234556 AC004837.2 RNVU1-34 SP110
ENSG00000268750 C11orf86 DUOX1 AC022903.1 TMEM277P KCNQ1-AS1 PRPF39-DT ENSG00000269025 CENPBD1P OCIAD1-AS1 HOXA10-HOXA9 ENSG00000248637 NOAZFP NRK FRMD4B LINC00237 ASNSD1 MIR7152 RPS23P9 MIR8066 ENSG00000236180 PSEN1 ENSG00000223920 ENSG00000225173 LINC00362
ENSG00000277066 ENSG00000248320 ENSG00000225745 MAP2K4 ENSG00000258445 TRAF7 ACAD10 ENSG00000259054 WARS1P1 ENSG00000267185 ENSG00000186854 RN7SL677P AC135178.2 CTSD RPL7AP3 NCK1 STXBP2 VCP COPB2-DT OPA3 LINC00612 KRT17P3 ENSG00000260521 AC078802.1 ENSG00000251304
FAM222B AC083900.1 MIR765 SCML4 TCF7 AL353747.2 PAX6 RNA5SP166 ENSG00000249516 GRAMD4P8 AC009107.1 XPNPEP1 MTERF1 ENSG00000259992 COPS8P3 ENSG00000224584 RBM8A G3BP1P1 MIR9-1HG RNU1-134P RNA5SP373 ENSG00000269307 AC135507.1 AC004943.1 CR936218.1
ENSG00000278630 H1-8 TRIM7 ZNF697 CENPL PPIAP64 RDH12 NYAP1 CENPW CDCA7 NREP-AS1 ENSG00000213061 AGAP11 ENSG00000280387 ENSG00000093100 MS4A18 ACSM5 AL390195.1 ENSG00000268088 ODF2-AS1 AC083906.3 AC007383.3 GAS2L2 OR6K6 AOC4P
AL596202.1 ENSG00000227036 HNRNPD C11orf65 ENSG00000251591 RPL7AP82 B4GALT2 ENSG00000222439 ENSG00000279526 HS1BP3 RPL7P23 MIR6816 AL023806.2 ENSG00000254536 LINC02884 LIMD2 ENSG00000241547 TSSK5P ENSG00000202415 ENSG00000280042 LAMB1 AC108681.1 AP000894.4 MHENCR MTCO2P6
OR5BB1P MIR3609 LINC01873 ENSG00000256902 RN7SL191P ENSG00000283338 BTBD17 MRGPRE FRMPD2 NINJ1 AC245884.1 ENSG00000241416 RPP21 FTMT ENSG00000264373 ENSG00000254909 AC005921.2 PSMD12 AL513523.4 ATP5PBP1 RNY4P20 PDCD11 AC004241.4 RAB40B IFITM4P
RNF175 GACAT2 AL035420.1 BLACAT1 ENSG00000260795 LOC105369515 AC068286.1 ENSG00000259637 EVC2 KNCN LINC01260 WWC2-AS1 ENSG00000238150 AC131254.2 AL354872.2 WASF2 ACADM RPL7AP69 PPIAP68 AC091917.3 LINC01518 ENSG00000259619 CCT7 ENSG00000254633 BX546450.1
SNHG3 GATA6 LOC102724023 PFDN4P3 SMG1P5 RPL10AP4 LOC105375297 TIPE1 SPN ZNF548 RNU6-608P LOC124904686 ENSG00000248511 LINC00970 RN7SL203P PHF20L1 ENSG00000236008 ENSG00000255664 ZNF628 ENSG00000235280 TMEM37 UNC13A ZNF558 CDC42EP1 ZSCAN16-AS1
RNA5SP78 TRHR LHX2 ENSG00000263870 LINC01003 RNA5SP471 ENSG00000267299 MIF KDM5B ENSG00000249020 NPM1P52 IGSF5 LONP1 TCF19 AC090696.1 RNU6-827P ENSG00000279569 ENSG00000231550 CDKL5 MEIS1 ENSG00000249264 KREMEN2 ENSG00000235679 ENSG00000150732 DNAJC6
SPRED1 ENSG00000253603 LIG4 DMAC2 DNAJA4 DUTP7 GREM2 AC145124.1 ENSG00000279200 ZNF587B DCTN3 ENSG00000222005 DUXB ASB7 AL109914.1 RNU6-281P ENSG00000262445 ENSG00000248647 ENSG00000199883 ENSG00000251309 ENSG00000269154 ENSG00000230121 NOXRED1 FCN2 MGST1
ENSG00000227264 ITIH6 RNU6-1195P CROCCP3 MDP1 IRF5 AL162734.1 ENSG00000271173 CRYZL2P AC134312.6 ARAP3 OR1N2 MIR4659B MYH2 RCE1 FERMT2 DNAJB1P2 DLG1-AS1 AL138900.1 ENSG00000259755 UNG PCBP2P4 LOC101929413 TDRD6 FKBPL
KLF15 SYAP1 NDUFV2P1 CHD1L DIAPH3-AS1 EIF5B FBH1 POLR3D RPL7P17 CLDN22 ENSG00000280107 ENSG00000258650 ENSG00000231187 CCT8L1P RPL7P35 LINC02269 ENSG00000262623 SOX30 USH2A AL117328.2 PDCD2L RPS26P21 SNRPF-DT ENSG00000274525 ENSG00000259045
DISP2 HAAO TRAV32 ZNF154 LOC100420658 RNF225 MTCO1P30 ENPP7P10 KRT76 ZBTB7C CPA6 DPY19L4P2 ANK2 BMS1P4 HMGB3 TP63 AL121894.2 AC099811.4 AP003486.1 ENSG00000230964 ENSG00000267102 CFI MPC1 LOC105369165 SHBG
AL445645.1 AMIGO2 DKK2-AS2 SUV39H1 RNA5SP492 MAGEA10 ADGRG2 TRPC7-AS1 ENSG00000226540 TUBB4A RNU6-1258P RNU6-618P ENSG00000237623 RNU6-654P ENSG00000275997 BCLAF3 NPAT ENSG00000224711 MAN1B1 LRSAM1 ABCC8 LINC03121 NACAP2 FRMD6 RPSAP46
ENSG00000271362 SGCD MMP13 CH25H ENSG00000215909 BNIP3P32 ENSG00000271115 RNA5SP274 FGF4 KRTAP9-6 ENSG00000233730 AADACL4 ENSG00000229927 A1BG ENSG00000233915 ENSG00000279860 DICER1-AS1 KIF18B TRAV26-2 TGM6 FLNC-AS1 ENSG00000267287 RPL6P19 AFMID CIBAR1P2
HEATR3 ENSG00000241838 SMARCE1P5 ENSG00000268543 ENSG00000259595 RNA5SP356 CDK5RAP3 IFITM1 ENSG00000250458 ENSG00000266117 ENSG00000228043 ENSG00000230101 XKR4-AS1 MANEA-DT RN7SL704P DEFB119 LIAS BRF2 ESX1 SETD1B APOL3 CGREF1 AL139288.1 LOC124906280 YEATS4
LOC124902964 ENSG00000240621 PRICKLE4 ENSG00000242411 ENSG00000279946 ENSG00000241695 KBTBD6-DT ENSG00000259319 ENSG00000263096 DCP2 CXXC4-AS1 MIR151A EZR ENSG00000266306 KRT17P6 CHCHD10 AC068643.1 ENSG00000279625 ENSG00000248170 CYYR1-AS1 TRBV27 ENSG00000237585 AC104063.1 AC124784.1 IFNA1
ENSG00000259691 ENSG00000224121 STYK1 ENSG00000228248 TIGD4 HOGA1 USP38 MIR8078 RN7SL120P CSTF2T AC079310.1 BCCIP ENSG00000226472 AIF1 ENSG00000234509 LOC100652960 ENSG00000279662 AP000439.3 NUAK1 OR2H2 APPL1 LINC01293 ENSG00000152926 LINC00102 ENSG00000264845
SNX18P27 TMEM134 OCIAD1 SLC25A12 ENSG00000273628 ENSG00000230161 RHBDF1 TRBV11-1 DNPH1 ENSG00000249367 ENSG00000280196 SMARCD3 ENSG00000239831 NUCKS1 RPL27P8 AL132989.1 RPL9P18 HAPLN1 ENSG00000236491 ENSG00000256769 MIR921 RNU5E-1 LOC100128362 TMPRSS6 ENSG00000231362
CT47C1 RNU6-547P ENSG00000166848 PTHLH ENSG00000230833 PINX1 CHIT1 ARK2N NOTCH1 DAZL CD24P5 ITGB1BP2 CIMAP3 ZNF425 MCTS2 ENSG00000224442 CASP4LP TPT1P5 ZNF37BP MIR6806 TUBAP1 ZFP36L1 UBE2S ENSG00000231130 ENSG00000275372
LOC105378933 U47924.3 JUP ENSG00000241627 NLRP2 LOC647132 ENSG00000254367 ENSG00000274606 LINC00479 RAD23B ENSG00000278734 SCARNA10 ENSG00000259621 RPSAP39 AC012456.2 ARL4D RPL35P10 MIR125A ENSG00000214759 AL445237.1 LOC105371789 MED28P2 RPS20P17 LINC03082 MVB12B
ENSG00000251940 UCMA RPS24P6 SLC30A3 RNU6-799P ENSG00000243501 INAFM1 DTX4 RNU7-34P LMAN1 SBDS AL121612.1 UPK1B AC092068.1 NOXO1 KRR1 SNX29P2 ENSG00000256157 ENSG00000224732 AL355306.2 ENSG00000243024 GNG13 SPART ENSG00000258668 LCIIAR
TAS2R3 ENSG00000255063 NEUROD1 AP000777.2 MIR4478 SUMO2P19 SPDYE5 AC116036.2 METAP1D AL133355.1 ENSG00000270132 SCGB2B2 VPS33B LOC100422513 ENSG00000186152 AC026464.2 AC025244.1 SYP ENSG00000255790 RAB35-AS1 ENSG00000257994 ENSG00000236005 AL606519.1 ENSG00000257129 MTDH
AC087276.3 MIR548A2 ENSG00000227468 GINS4 ENSG00000276105 ENSG00000258301 LINC02366 AC005332.7 MOCOS WFDC12 TRPV4 ENSG00000229704 AC015849.4 SYT5 NTPCR C21orf91 AC012467.1 ENSG00000206702 ENSG00000275630 LOC101928253 ADCK2 SLC22A6 AC022306.3 EPS8L3 MCAM
RPS4XP17 MIR3646 AP001029.1 ENSG00000273154 ENSG00000258805 AC108693.2 AC006566.1 RPS14P1 ENSG00000228968 AC117522.2 LETM1P1 CPDP1 RPS15AP31 ENSG00000277096 EFHD1 ENSG00000279001 LINC01447 LOC101927259 ENSG00000224159 MED16 AL590068.2 ENSG00000279635 MTRES1P2 TOMM6P1 MTATP6P8
TMEM14B AL031667.3 RNU6-1286P AC004706.1 ZBTB34 LEKR1 ENSG00000226211 RPS20 ENSG00000231884 TRBJ1-3 MKRN1 LOC124900505 SNORD116-29 SNORD115-7 ENSG00000272865 LOC124900887 RPL15P17 FLJ16779 MGC27382 TAS2R41 GLI1 Z97653.1 RNA5SP183 PRDX3 ZNF569
LOC105373373 TM4SF20 AC069234.4 AL357054.4 LINC01950 ENSG00000225406 BCAR4 LOC124900323 EXOSC7 AC097478.3 ENSG00000256745 AC012456.1 ENSG00000252461 WDFY2 ZNF473 MIR2355 GSTA3 ENSG00000230555 ERP27 TREX2 LRRC59 NBPF3 AC011753.2 TMEM18 AP005131.7
KCMF1 RPRD1B RNU6-336P SOCS3 ENSG00000267174 ENSG00000253961 EFEMP1 DDN-AS1 SNX5P1 IBA57-DT MIR4526 AP006547.1 STX4 ENSG00000175741 ALDH9A1 DTNBP1 THSD4-AS1 SEC1P ENSG00000227952 ZNF33A ENSG00000225123 OR5AL1 NAT9 AC020978.6 LINC01947
PPARD LINC03041 ENSG00000203307 RPL17P43 ENSG00000224719 UGDH HSP90AB1 IGLV2-33 RNY1P9 ZNF512B LINC00216 RPL31P4 DIO2 ENSG00000267760 INTS12 CALML3 SIGLEC16 AL136131.3 RNU4ATAC17P DYDC2 CDR2L ENSG00000254436 DGKI RPL18AP12 HMGB3P3
RASSF10 AC015911.2 SGTB ENSG00000259140 RN7SL390P LOC100129573 SMARCA5 ELL2 ENSG00000225580 SYNE2 AC040977.1 AC003986.2 KRTAP3-2 LOC124900246 ENSG00000238220 MRGPRX7P ENSG00000241990 RN7SKP232 AC117944.1 ZNF608 MPG ENSG00000267905 ENSG00000251467 RN7SL30P AC008569.2
ENSG00000213082 MIR6842 MIR5702 AC011840.2 ENSG00000249599 ENSG00000279086 ENSG00000254583 AC009229.3 ENSG00000224725 FEM1AP3 PHTF2 TM2D3 NFIX AC069285.2 AC013437.1 CTBS ENSG00000227604 RAB29 THBS1 ENSG00000272524 GMPR2 AC091860.2 ENSG00000224493 ULK4 YWHAQP5
AC010745.2 IMPG1 AL359706.1 AC006441.3 ENSG00000274944 DRC12 LTV1 WDR35 ANK3 LEFTY3P AC009065.5 MIR668 SNORA9B SKAP1-AS2 ENSG00000175604 COLGALT1 CDH12 ENSG00000267696 RN7SL63P RN7SL447P ENSG00000279730 SLC34A1 TNFSF13B NCOR1 ENSG00000229520
CELF1 MET TMEM35A CD1C PTP4A3 ENSG00000258233 AC004233.3 SMIM3 CATSPER3 CRHR1 SMUG1P1 MTND5P8 RNU5E-3P ENSG00000267433 AC004895.1 ENSG00000232963 ENSG00000226038 CCL13 RPL7P55 PITPNM2-AS1 ENSG00000237025 ENSG00000256385 ENSG00000226056 RNU6-588P ELK1
ZNF585B RPL31P15 MYO1C SLC7A9 UNC45B SNORA65 TSNAXIP1 RNA5SP296 RPL7P48 MTND4P3 MAGEA4 OGFOD3 RNU6-1110P LOC124901528 ENSG00000267088 TLR9 LINC01856 TTC9C CYMP ENSG00000212717 XKR8 LOC124900562 TPRA1 IL11 AC010468.2
BIRC2 AL445531.1 ENSG00000270689 AC015977.2 ENSG00000279336 ENSG00000233971 RGS3 GNG12 LIG3 LRRC51 MACROD2-IT1 LOC101060000 ACP5 IL17RD FOXC2 ENSG00000230418 USP30 FOXA2 ENSG00000260018 AC016526.2 LINC02860 AC004080.4 RNU6-1244P GPA33 MAMDC2-AS1
AP1S1 EVPLL IKZF2 LINC02367 AL110115.1 AC100872.2 ARRDC1 LOC642361 ATF6-DT LAMP2 INSYN2A AC093292.1 AL158151.2 N4BP1 ENSG00000232378 ANXA3 LOC124901409 MIR4682 ENSG00000225777 ENSG00000196085 CCNG1 AC008572.1 RNU6-188P LINC00467 ENSG00000270402
ENSG00000277826 MTCYBP18 ABCA1 RN7SL14P LOC103344931 ENSG00000251012 LOC124904975 FOSL1 ENSG00000229805 FIG4 AC040170.1 GSTO2 ALDH2 AC016027.1 ENSG00000234927 RPL14 ATAD3B ENSG00000253233 MNDA ALKAL1 MIR188 ENSG00000250114 ELOBP4 ZKSCAN2-DT LINC02594
LINC01501 AC004837.3 AL135936.1 AP003501.1 ENSG00000248336 WDR4 CDC20-DT ENSG00000241636 AC120114.2 WSCD2 TIA1 KIAA0408 ZNF630 APOM ENSG00000150076 RNU4-80P EXOSC8 PLA2G4B GTF2F2 GTF2H4 AC007938.3 CAST MIR181B2 GPRC5D KIAA1328
RNA5SP414 AP006219.1 PCNA ENSG00000242337 ZFPL1 AC013714.1 RNY4P14 CCT6P2 AC091133.3 ENSG00000257345 COTL1 CMKLR1 RNU6-739P SERPINA9 LINC03015 AL008582.1 HMGN1P16 RNU2-40P ZC3HC1 ENSG00000273876 RPL12P5 ZNF519 RPSAP18 ENSG00000215197 PPARGC1B
RNU2-65P MANEAL MYRIP LOC124902096 IGLV3-7 FMNL1-AS1 ENSG00000240914 RNU6-1121P ELOBP3 ENSG00000226445 RPS15A MORF4L1P5 AC100803.3 AL133232.1 RNU7-143P LOC124902534 SWT1 ENSG00000231764 ENSG00000227910 ENSG00000227175 AL691459.1 S100A11 AC027338.2 MAPK8IP2 ENSG00000231313
IGHJ6 ZKSCAN7 ENSG00000249149 LOC101928748 COL6A6 CYP7B1 PDSS1 ENSG00000279065 RNU6-703P SEPTIN7P9 FRMPD4 MIRLET7G MIR4718 ENSG00000268230 MIR3529 ENSG00000270437 OGT MSRB3 MIR3591 KCTD8 NLRP11 RPS21P6 AL513542.1 FYB2 FNBP1L
RN7SL491P ENSG00000269321 COX7A2 MTDHP2 AC104823.1 LOC124900217 PSMG3-AS1 HSPE1P28 POLRMTP2 SLC5A10 AC018904.2 ENSG00000253348 RNU7-6P ENSG00000278860 HDDC3 LOC100533667 ENSG00000251675 AC010998.2 PHC1 ENSG00000226263 RIMOC1 AC114781.2 ZNF367 STAG1 LINC01104
MIR5186 MIR1278 SNORD114-1 TMPRSS11A PPP1R3G LINC01093 ENSG00000226188 ENSG00000244211 ENSG00000224054 LINC02386 RNA5SP386 FSTL1 RFPL2 ENSG00000224411 ENSG00000243792 ENSG00000205312 LINC01233 SEPTIN5 KMO AC135803.1 ENSG00000228335 CREB3 SPRR4 PGAP6 ENSG00000244493
